GO term: positive regulation of ubiquitin-dependent protein catabolic process
Species: Gallus gallus
Database: Gene Ontology annotations
Description: Any process that activates or increases the frequency, rate or extent of ubiquitin-dependent protein catabolic process.
Identifier: GO:2000060
Parent terms: is a positive regulation of protein catabolic process; is a regulation of ubiquitin-dependent protein catabolic process
Regulates: positively regulates ubiquitin-dependent protein catabolic process
Child terms with annotated genes: positive regulation of proteasomal ubiquitin-dependent protein catabolic process (43)
Aspect: biological process
Evidence codes: IBA biological aspect of ancestor; IEA electronic annotation

Genes annotated directly (1):
- BCAP29 (B-cell receptor associated protein 29): involved in, IBA

Genes annotated directly: involved in, IEA (12):
- CLU (clusterin)
- EGF (epidermal growth factor)
- FBXW7 (F-box and WD repeat domain containing 7)
- HERPUD1 (homocysteine inducible ER protein with ubiquitin like domain 1)
- L3MBTL3 (L3MBTL histone methyl-lysine binding protein 3)
- LAPTM5 (lysosomal protein transmembrane 5)
- LOC419074 (F-box/WD repeat-containing protein 7)
- PLK1 (polo like kinase 1)
- PTEN (phosphatase and tensin homolog)
- PTK2B (protein tyrosine kinase 2 beta)
- RNF139 (ring finger protein 139)
- TRAF7 (TNF receptor associated factor 7)

Further genes annotated to more specific terms (41):
DET1, AXIN1, CSNK1D, LRRK2, GLTSCR2, PABIR1, PSEN1, PAQR3, RAD23A, RACK1, PARK2, CSNK1E, RBX1, FZR1, MTOR, STUB1, DAB2, CDC20B, USP5, NUB1, ZER1, CCDC6, DVL1, PRICKLE1, PLK3,
RCHY1, CBFA2T3, DDRGK1, SH3RF2, SOCS4, MDM2, PABIR2, PSMD10, RFWD2, DDA1, SIRT1, SOCS5, TRIB1, SIRT2, AXIN2, FBXW8
